MicroRNA MIR378 family (MIR378)
Homo sapiens, HGNC gene groups

References: PMID:19945440, PMID:28341711.

Identifier: HGNC group 1778
Parent terms: subgroup of MicroRNAs (MIR)

Members (5):
- MIR378A (microRNA 378a)
- MIR378B (microRNA 378b)
- MIR378D1 (microRNA 378d-1)
- MIR378D2 (microRNA 378d-2)
- MIR378E (microRNA 378e)
